# G-quadruplex DNA formation

Organism: Canis lupus familiaris
Source: Gene Ontology annotations
Aspect: biological process
Evidence codes: IEA electronic annotation

A DNA metabolic process that results in the formation of G-quadruplex DNA structures, in which groups of four guanines adopt a flat, cyclic Hoogsteen hydrogen-bonding arrangement known as a guanine tetrad or G-quartet. The stacking of several layers of G-quartets forms G-quadruplexes, in which one or more DNA single strands are assembled in parallel and/or antiparallel, with interactions that can be either intra- or intermolecular in nature.

Genes annotated directly (1):
- CNBP (CCHC-type zinc finger nucleic acid binding protein): involved in, IEA

Identifier: GO:0071919
Synonyms: G quadruplex DNA formation; G quartet DNA formation; G-quartet DNA formation
Parent terms: is a DNA metabolic process
